# MP_ABNORMAL_ORGAN_OF_CORTI_SUPPORTING_CELL_NUMBER

Organism: Mus musculus
Source: MSigDB 2026.2.Mm, Mammalian Phenotype Ontology

abnormal number of the highly differentiated epithelial cells with distinctive morphological features which surround the hair cells in the organ of Corti

Members (8):
- Atp2b2 (ATPase, Ca++ transporting, plasma membrane 2)
- Cdkn1b (cyclin dependent kinase inhibitor 1B)
- Fgf20 (fibroblast growth factor 20)
- Fgfr1 (fibroblast growth factor receptor 1)
- Jag2 (jagged 2)
- Kcnq1 (potassium voltage-gated channel, subfamily Q, member 1)
- Pou4f3 (POU domain, class 4, transcription factor 3)
- Slc12a2 (solute carrier family 12, member 2)

Exact source: MP:0004496
